Organism: Homo sapiens
Source: Enrichr library BioPlex 2017
Set type: proteins that physically interact with the named protein or belong to its complex
Resource: http://bioplex.hms.harvard.edu/

Genes (44):
- AKAP17A (A-kinase anchoring protein 17A)
- AURKAIP1 (aurora kinase A interacting protein 1)
- CDK16 (cyclin dependent kinase 16)
- CSNK2A2 (casein kinase 2 alpha 2)
- DCAF7 (DDB1 and CUL4 associated factor 7)
- DDX41 (DEAD-box helicase 41)
- DVL3 (dishevelled segment polarity protein 3)
- E4F1 (E4F transcription factor 1)
- FXR2 (FMR1 autosomal homolog 2)
- GCFC2 (GC-rich sequence DNA-binding factor 2)
- GPATCH2L (G-patch domain containing 2 like)
- HEXIM1 (HEXIM P-TEFb complex subunit 1)
- HEXIM2 (HEXIM P-TEFb complex subunit 2)
- HLX (H2.0 like homeobox)
- JPH4 (junctophilin 4)
- LLGL2 (LLGL scribble cell polarity complex component 2)
- LPIN3 (lipin 3)
- LUC7L (LUC7 like)
- LUC7L2 (LUC7 like 2, pre-mRNA splicing factor)
- MLX (MAX dimerization protein MLX)
- NKAP (NFKB activating protein)
- NKAPD1 (NKAP domain containing 1)
- NOP53 (NOP53 ribosome biogenesis factor)
- NRP1 (neuropilin 1)
- PCGF5 (polycomb group ring finger 5)
- PCGF6 (polycomb group ring finger 6)
- PES1 (pescadillo ribosomal biogenesis factor 1)
- PHC1 (polyhomeotic homolog 1)
- POLR2E (RNA polymerase II, I and III subunit E)
- PRPF40A (pre-mRNA processing factor 40A)
- RNF113A (ring finger protein 113A)
- RNF43 (ring finger protein 43)
- RSRC1 (arginine and serine rich coiled-coil 1)
- RYBP (RING1 and YY1 binding protein)
- SREK1IP1 (SREK1 interacting protein 1)
- SSRP1 (structure specific recognition protein 1)
- TSPYL1 (TSPY like 1)
- TTLL7 (tubulin tyrosine ligase like 7)
- VSX1 (visual system homeobox 1)
- VSX2 (visual system homeobox 2)
- YAF2 (YY1 associated factor 2)
- ZCCHC17 (zinc finger CCHC-type containing 17)
- ZNF707 (zinc finger protein 707)
- ZSCAN5A (zinc finger and SCAN domain containing 5A)

Gene list: CSNK2A1
